ETV3L (ETS variant transcription factor 3 like)
Homo sapiens, ChEA3 tissue library, lymphatic

Content: genes co-expressed with the factor in samples of this tissue

Co-expressed genes (300):
PAK1, CYP26A1, CD86, CCL1, LTA, GRIN1, GS1-257G1.1, COXFA4L3, CIB3, CETN4P, RPL37P3, CD101, TGM5, SLAMF7, CTSH, GZMA, RP11-149F8.3, CD274, SUPT20HL2, PRSS2, CRISPLD1, ATP5MC1P4, PTGER3, CSF2RB, GZMB,
ISOC1, ERICH3, HAVCR2, TREML1, RP13-26D14.2, SMIM9, HLX, SYF2P2, ADGRG5, GOLGA8IP, DDIT4L, RP11-8H2.1, SMCO4, NOD2, ITGB7, CCR1, TANK, RP11-566F5.1, RP11-747H7.1, KRTAP10-1, PGDP1, CA13, OSTF1P1, LSM3P2, RP13-13A3.1,
PSTPIP2, FBXO6, GPAT3, TNF, ZNF726, MAD2L2, ALDOC, RP11-1059L18.1, CDX2, PGD, OR5B12, NCAM1, IL2RB, RHEBL1, POC1B, CDCP1, RP11-428F18.2, RAB8A, ALAS1, CTC-311G1.2, PALM2AKAP2, RP11-857B24.3, HIGD2B, CD2, PRELID1P1,
RNF157, IFNG, BHLHE40, RPL12P44, ERI1, AK2, RAB33A, MUCL1, CTC-308K20.3, RPA2P2, MTHFD2P7, ALOX5AP, GOLGA8EP, PSME2, GOLGA8N, GAPDHP36, HSPD1P10, RALB, SLAMF1, CCNA1, MRPS6, LACC1, NARS1P2, BAK1, VCF1,
KLRC1, CKLF, EBP, NUDT5, CICP2, RP11-114M1.3, GAPDHP74, POC1A, RPS2P39, CASP3, ACTN3, IVNS1ABP, RP1-140J1.4, EDC3, RP11-243J16.8, AC073310.4, XKR3, AL590762.6, DUX4L37, PIM1, ADGRG3, YARS1, WARS1, HOXB6, GYG1,
GHC-210E9.2, SV2A, CCL3P1, TPI1, IL33R, NKG7, RP11-187C18.4, OR10J7P, RP11-69H7.4, NCR3, SPAG6, RP11-815N9.2, LINGO4, ID2, CTD-2616J11.11, RP11-216N21.1, PSMA1, LRRC34P1, AC003002.4, UBA52P3, PSME2P2, APOL4, MYL6P3, IRF5, ALG2,
PGAM1, CALML4, ADAM20P2, RP11-12D5.4, PTTG1, IGHEP2, PIGS, CFTRP3, GBP2, IKZF4, CCDC74A, PPA1, SLC25A39P1, CYTIP, TNFRSF18, RP11-12M9.4, P4HA1, MB21D2, RP11-433P17.1, PSMA6, ACAT2, CTB-180A7.8, GOT2P2, KRTAP5-8, RP11-642E20.5,
PPIAP21, APOOP1, GOLGA8J, MPPED2, CASR, CYCSP11, ETV7, MTND4P24, ACAA2, CD58, RP1-169I5.4, GM2AP1, MTHFD2P6, RAP1BP3, GOLGA8K, MAP3K8, ARPC2, TAGLN3, GDE1, CTF2P, DOK1, NEK2P4, ITGAX, RP11-64K7.1, B4GALNT1,
SRSF10P1, FASLG, PSMB2, CCDC74B, REEP5, DNAJA1P1, AP000648.3, MTND2P5, GAPDHP71, RPS6P8, RP11-12D5.5, PSMD11, LHX1, RP11-298A10.2, PSMA3, RP11-481A20.4, ADAM19, PSMA5, ACTBP14, GLRXP3, RP11-484D4.3, CCR5, TNFSF4, SFXN1, KIF4CP,
HYAL3, VN2R1P, SERPINB8, PDCL3P3, PSAT1P1, LIMK2, UCP2, NDFIP2, PABPC1P5, RP11-227D13.2, DUX4L35, RP11-438E8.2, GTF3AP5, RP11-289K10.1, GYG1P1, AC097533.1, RP11-790J24.2, CEP15, RP11-525E9.1, RPL7AP73, PGK1, ATP8B4, MTHFD2, NCF4, GAPDHP75,
HMSD, LYPLA1P3, HMHB1, RAP1B, STIM1, SRGN, GOLGA8Q, ENO1, FUNDC2P4, RP11-546B8.1, RP11-158L12.2, UNC119, PKMP5, STK17B, SLFN13, MKNK1, SFTPD, CSTF2, UBA52P6, SYT11, SDR42E1P5, GZMOP, CTC-554D6.1, C19orf38, RPL23P11,
TRAFD1, FES, HROB, ACTG1P24, STAMBPL1, RPL23AP21, AKAP14, MYCBP, SLC35F6, NPM1P22, RP11-570J4.1, TUBG1, FKBP1B, FCER1G, HYCC1, CTC-209L16.1, RGS6, PPIAP26, ALDOA, PRSS30P, AC007679.1, ITGAM, RP11-816B4.1, GBP5, PRDX3
